Factor: hlh-1 (Myoblast determination protein 1 homolog)
Species: Caenorhabditis elegans
Database: ChIP-Atlas target genes
Method: ChIP-seq peaks within 1 kb of the transcription start site, averaged over public experiments; at most 1,000 genes are listed

Genes ranked by mean peak score (1000):
srx-115, txt-14, hlh-1, R05D7.2, R05D7.1, Y57G11C.8, his-72, tag-278, C18B12.4, test-1, upb-1, sax-2, C55C3.8, rpt-6, ogr-2, let-268, T12D8.9, pir-2, unc-14, prx-19, Y55D5A.3, Y53H1B.2, unc-27, F40F4.7, ttr-36,
Y80D4G.2, npp-8, Y62E10A.3, igcm-2, efhd-1, sav-1, T09B4.4, rsp-6, C33H5.13, T13H5.1, R151.1, unc-112, ttr-16, F44E5.4, etr-1, ttr-6, F58H1.5, Y44E3A.1, fzr-1, unc-82, W08A12.2, mtm-3, EGAP1.5, srz-42, hlb-1,
H12I19.115, C54E10.6, C05D9.3, pat-10, C46H11.6, unc-119, F48F5.6, his-24, scd-1, tag-196, C02D5.2, cpg-4, iff-2, F54C9.14, T10G3.1, mps-2, mlcd-1, gta-1, Y73B3A.1, osg-1, elk-2, cnt-2, ret-1, cpn-3, Y51B9A.5,
efa-6, calu-1, rpl-3, mab-20, hel-1, C26D10.4, tasp-1, rnf-113, K01G5.10, srh-246, sec-24.1, zoo-1, sft-1, srh-2, F54D5.24, F54D5.17, acs-16, tns-1, Y62H9A.7, lgc-34, srlf-24, sams-3, atp-3, F27C1.2, ZC477.4,
F40H3.3, spig-17, tln-1, mup-2, T24B8.3, spp-15, cof-2, F13D12.10, F39E9.14, agxt-1, T26A8.4, pdtf-1, F46C5.6, Y15E3A.5, sre-47, nhr-35, anmt-3, C12D12.3, F18H3.1, C53D5.1, atg-18, rab-18, par-2, kbp-4, cex-2,
allo-1, vab-10, spk-1, B0464.9, mob-2, rab-7, mex-1, W03C9.5, spig-12, cki-2, T23C6.4, M163.1, rps-28, Y41D4B.4, sfxn-5, tni-1, rog-1, lect-2, tnt-3, mig-17, F43B10.1, rnf-121, nlr-1, nhl-3, C16C10.4,
ten-1, ears-2, uncp-18, clec-115, C49A1.10, nhr-32, unc-23, Y65A5A.1, T02G5.15, T02G5.14, rpl-34, ppm-1.H, F36F2.1, lam-1, F25E2.3, nhr-64, D1086.12, F53E4.1, clec-9, lev-8, frm-3, pat-3, atx-2, ecps-1, oig-2,
C05B5.12, tre-1, dad-1, unc-93, maa-1, C18D11.3, maco-1, lron-15, srlf-31, ZK822.1, mrck-1, adm-2, idhb-1, his-44, his-43, his-16, his-15, his-12, his-11, C18G1.1, ceh-20, klp-11, cox-15, F20C5.11, F53F10.1,
aqp-2, C09H10.5, 2L52.1, fbxa-75, rpl-15, K11H12.8, K11H12.1, phaf-1, lido-8, noca-1, fahd-1, ZK688.5, pqn-42, mmcm-1, Y41D4A.7, ccch-1, B0379.7, B0379.1, mig-10, twk-31, gei-15, F08D12.7, C48E7.6, C08F1.11, C06A6.2,
B0310.1, mpk-2, dip-2, K04G11.1, xnp-1, vab-1, exc-5, gly-20, rpl-37A, bop-1, siah-1, tba-1, nfm-1, cox-5B, tag-294, ppfr-4, pde-2, Y71H2B.4, sdc-2, nhr-1, mlp-1, epg-7, krr-1, gei-6, epg-9,
F45H10.5, ZC247.2, F19B10.1, paa-1, T27A8.7, F48E8.8, ikb-1, rpl-22, ify-1, sri-19, mrp-5, cey-1, Y69E1A.5, puf-9, atat-2, arrd-24, cdc-48.1, set-27, acdh-9, F28A10.13, srr-10, clic-1, sqd-1, F21C10.10, tag-340,
nhl-2, unc-89, tric-1B.1, nstp-5, ept-1, dpy-23, K07C5.3, K07C5.13, rpl-11.2, ppm-2, plrg-1, lgg-2, bre-1, spp-10, abts-3, usp-4, pyk-1, ZK1248.17, H41C03.3, rps-23, dsh-1, dpm-3, unc-73, ubr-4, ssb-1,
spcs-3, serp-1.1, Y9C2UA.1, K12H4.6, K12H4.5, K12H4.3, ttc-4, ire-1, cdc-14, C17G10.13, C17G10.1, gln-3, vha-12, tbck-1, fbxb-88, unc-95, rps-19, hsr-9, clec-223, lact-4, M05D6.5, sas-5, prx-1, piit-1, mgrn-1,
ZK973.11, ZK973.1, W04A4.6, hil-7, kola-3, C26H9A.3, Y97E10AR.1, F58D5.5, set-16, drr-2, lin-28, ZC443.3, ZC443.2, fbxl-4, thoc-7, rpl-29, fld-1, dnj-29, ndua-2, F46H5.2, C46F11.4, B0513.4, C15H9.4, let-526, F48C1.3,
unc-22, ZK617.26, rps-4, Y43B11AR.3, smp-1, lgg-1, T09B4.5, his-6, his-5, sec-61.G, mig-5, cct-1, F32D8.7, F32D8.13, alh-8, F55C5.17, kin-1, zyg-1, shk-1, sam-4, rps-10, ddl-1, R03E9.2, F59E12.17, tmem-39,
vps-39, rps-17, srt-63, pcp-5, ZK688.1, T28A11.22, swsn-7, C44B12.9, C44B12.3, uba-5, clec-53, C04A11.5, mec-6, set-25, npp-18, ZK1321.4, pqn-39, mig-13, egg-5, tra-3, ska-3, rps-12, pek-1, ost-1, dld-1,
nspg-9, F53G2.1, C31H5.4, M03F4.4, F55A11.6, rpl-35, dnj-9, asb-2, evl-18, F34D10.4, row-1, clec-264, ndua-1, ndk-1, cert-1, F39G3.3, R31.2, F20D6.10, E01G4.3, str-262, srp-1, sre-23, rps-5, clc-9, K02A6.3,
cars-1, tsp-17, mans-4, T05A7.3, Y57G11C.5, E01G4.5, ztf-7, vps-60, bra-1, F41E6.15, tnt-2, Y37D8A.25, Y37D8A.2, epg-2, srz-25, lin-18, erd-2.1, F42H10.6, F42H10.3, twk-28, ets-9, F17E5.2, fkb-5, coel-1, ndnf-1,
W02D3.4, W02D3.13, C16H3.3, his-18, his-17, frpr-13, Y116A8B.1, tag-353, sma-9, cup-2, rml-1, F13D11.3, acs-17, sup-10, ntl-2.1, epi-1, F17C8.3, tub-2, trap-2, rps-20, lpr-2, ile-2, ekl-4, dct-1, Y71G12A.5,
T11G6.4, F18G5.6, rpl-41.2, rpl-41.1, M04F3.5, txt-13, set-4, lgl-1, sao-1, rpl-8, dhp-2, calf-1, algn-13, aakg-3, R10D12.13, Y45F10B.13, W03G11.4, dhs-25, F35B3.7, D1005.4, D1005.10, snrp-40.1, F53A3.1, F13C5.2, F08G12.3,
hsf-1, clec-233, F21H7.3, dhhc-10, alfa-1, fdx-2, Y73F8A.26, tps-1, sre-1, T13C5.6, F26F4.8, C14F11.7, B0495.9, swsn-3, spe-48, smg-2, rpn-7, rpl-12, pcrg-1, npl-4.1, lin-54, haf-6, spgt-1, F59E12.6, F59E12.15,
F49C12.9, F39H12.1, E04F6.6, C08G5.7, rps-3A, ifet-1, saeg-1, rfc-4, pcf-11, eef-1A.1, R04F11.5, R04F11.2, spon-1, nra-3, cutl-5, tmd-2, rab-19, bet-2, Y62E10A.23, Y62E10A.20, C08D8.7, tbc-14, malt-1, drap-1, ceh-38,
C55A6.10, hsp-6, T13C2.3, C37H5.5, pfs-2, hsp-90, agl-1, Y52B11A.20, C47E8.4, C47E8.11, R11A5.6, spc-1, unc-97, ubql-1, tag-30, str-52, srp-7, srbc-20, sqrd-1, pdi-3, let-92, gap-3, fbxa-90, efl-1, ech-2,
cox-6B, col-181, ccdc-47, Y87G2A.18, Y87G2A.1, nduc-2, Y71H2AM.20, T02H6.7, T02H6.6, pgm-1, C11H1.7, pdl-1, gpb-1, F44E5.17, inx-1, clr-1, phy-2, zyx-1, rsp-8, nmad-1, imb-3, hach-1, F54F2.6, F53H2.3, stn-2,
taf-3, eif-2Bgamma, C33A11.2, rsu-1, rps-7, rps-3, ptr-24, mak-2, lin-23, lev-1, klp-13, eelo-2, T27A3.8, F44E5.2, C46G7.2, C27C12.4, C27C12.1, sna-3, lam-2, dhhc-1, atp-2, C34E10.12, C34E10.10, gyg-1, fbxc-27,
fbxc-24, F21C10.7, twf-2, pqn-51, maph-1.1, cbp-1, K11D12.14, klp-6, Y48G10A.2, B0353.1, mlc-1, gbb-2, F44E7.4, C50F2.4, tba-2, dyc-1, dim-1, acy-1, C47B2.2, EEED8.15, rpl-18A, mrpl-47, his-54, his-53, his-52,
his-51, his-22, his-21, his-20, his-19, hif-1, cyc-2.1, Y17G9B.5, T02E1.2, rpl-13A, pab-2, epn-1, bgal-1, ari-1.3, ari-1.2, lias-1, K05C4.7, tmbi-4, sir-2.2, rsp-7, rpl-19, mrpl-37, mai-2, lin-38, lag-2,
dapk-1, cox-5A, acr-15, ZC13.1, T14G11.1, snu-13, F28H6.7, B0546.4, nhr-49, lin-59, cfim-2, cas-1, lsm-6, egl-44, gmn-1, eat-6, clec-47, Y75B8A.19, Y75B8A.18, Y105C5A.1272, Y105C5A.1268, zag-1, sgt-1, sec-15, fli-1,
eef-1G, ctf-4, btbd-10, anmt-1, C28G1.2, pvf-1, chat-1, bcat-1, Y39A3CL.7, F31F7.2, tag-275, set-21, rpl-7A, mev-1, ced-9, T07C4.12, strl-1, rpl-6, rnst-2, rbc-2, ppm-1.A, pals-21, hsp-60, Y82E9BR.6, ndua-8,
Y54F10AM.15, Y51H7BR.4, Y22D7AL.10, F53C3.6, F21D5.4, spcs-2, mrg-1, F09C8.2, F08G2.7, wwp-1, rpl-9, mrps-28, lpd-7, chd-7, unc-85, sms-2, odr-4, arr-1, Y102E9.5, ubxn-3, mlc-2, eif-3.C, sucl-1, inx-18, hsp-12.3,
M02F4.2, F38E11.9, sqv-5, sft-4, myo-3, lin-9, cysl-1, cdc-7, atg-13, Y55F3BR.6, W06H8.6, T24D1.7, R13H4.2, sec-3, rpl-36A, nuo-1, nbs-1, C16B8.4, C09H10.4, unc-58, rps-15A, polh-1, hrpr-1, Y49F6A.12, R11.4,
vha-8, sta-1, snai-1, sdha-1, sco-1, rtfo-1, rps-8, rpl-35A, mboa-7, imp-2, git-1, gcy-33, farl-11, ent-6, enpl-1, aps-2, Y8A9A.2, Y43F8B.10, R07E4.5, R07E4.3, K09G1.1, cpr-9, F37A8.1, cepr-104.1, C17H12.2,
C01F1.6, rml-4, nduf-11, sup-37, nra-2, lin-53, D2045.9, rps-24, ptp-3, mbk-1, T07A9.14, F16B12.6, mog-3, chst-1, C41C4.9, pat-6, mdt-26, ift-43, fut-3, egl-19, icd-2, rpsa-1, rbg-3, otub-2, B0393.8,
mcm-7, hrpf-1, hpo-18, gpc-2, figl-1, dnj-20, ces-2, ZK909.6, F37H8.5, scpl-3, prcc-1, pqn-48, C39E9.12, mlc-3, T10B10.4, B0284.3, hrpc-1, tram-1, swp-1, smc-5, seip-1, scl-23, rskn-2, rpl-23, prp-19,
nas-10, klp-18, emb-1, cogc-2, clu-1, atg-9, atg-16.2, prp-40, R148.3, K10D2.5, C54G4.7, C48B6.9, C48B6.10, C24F3.2, C02B8.6, hsp-12.1, Y18D10A.4, C53H9.4, set-30, mig-38, hsp-12.2, apx-1, F40F11.3, C29F5.1, vha-15,
isp-1, islo-1, sys-1, mtss-1, mig-22, his-37, F36A2.7, C50F4.6, suca-1, plpp-1.2, miz-1, hrpa-1, glit-1, eef-1A.2, dnj-14, unc-37, spe-15, W09C5.12, hsp-25, cebp-1, ZC506.1, nhr-48, math-33, hrpk-1, ftt-2,
erfa-3, daf-19, C47E12.14, wdr-23, usp-3, ubxn-6, str-109, soc-2, rps-6, pccb-1, nhr-255, ncs-3, hxk-2, gst-27, gst-26, gpb-2, gpa-1, gana-1, fbxc-50, fbxb-48, emc-5, eif-1.A, dbt-1, cye-1, cwn-1,
cls-1, cept-2, cdk-9, acl-12, Y69H2.15, T05C7.5, rcat-1, H06H21.37, F10A3.11, C17F4.2, C14A11.9, nuaf-6, tag-131, snt-2, rps-29, nhr-41, npl-4.2, eif-3.L, arrd-18, T28B8.1, spat-3, rps-13, nfx-1, fbxl-2, rpn-9,
W04H10.5, W04H10.2, T06D8.9, C05C10.7, C05C10.3, vig-1, rps-15, ari-1.1, F36A2.9, zig-1, vps-32.1, top-2, rsp-2, rsp-1, rpl-14, npp-3, icd-1, aqp-7, C56C10.7, snr-6, oig-4, gnrr-1, Y49E10.16, R07G3.7, csq-1,
C14C11.7, tbc-7, sri-5, rsr-1, rab-5, phf-34, nmat-2, mrt-2, ins-6, erd-2.2, dpff-1, cpf-2, agt-2, ZK622.4, Y71H2B.8, Y60A3A.21, Y110A2AL.4, T05A7.13, R102.1, M142.5, K08C7.6, F09E5.3, D2063.1, C32D5.11, pix-1
